CRX (cone-rod homeobox)
Homo sapiens, ChEA3 tissue library, endocrine glands

Content: genes co-expressed with the factor in samples of this tissue

Co-expressed genes (300):
CICP27, C14orf39, GTF2IP13, RP11-624J6.2, AAMDC, FBXO43, GRK4, ATP5F1EP2, BPNT1, GSTT4, PPP2R3B, SLC36A2, DUSP28, PTAFR, RP11-390M11.1, FNBP1P1, MORN3, C16orf95, CELF5, AC111200.2, GDPGP1, C1orf167, MEFV, GSTO2, LRRC37A,
ZNF713, KIR3DX1, RP11-226E21.4, CMB9-22P13.1, CEP19, RHD, TIPE1, C3orf70, BMPR1B, ZNF90, PIGX, AL513523.1, AL513523.2, IARS2P1, SLC35E2A, SMYD4, GNG4, GPLD1, STX2, ATAD3C, RD3, CHRNB4, HAUS1, CACNA1A, RIPPLY3,
CHST5, PANO1, SULT1C4, CELF4, MITD1, TMC1, RP11-34P1.1, DNAJC5B, SLC27A5, IGHVII-20-3, BCAS4, RP11-804M7.1, CIAO3, MIXL1, DSG3, CLLU1, PCDHB16, SEPTIN1, SPATA21, DOC2A, ZNF347, RBMY2FP, LIPC, AC016712.1, RPSAP48,
SCRG1, C15orf40, CEP76, MYO15A, PRKN, ZDHHC24, PPM1K, HNRNPA1P8, ZNF587B, MRPL22, LYPD4, MRPL12, ZC2HC1C, KLHL35, VRK3, RPS14P8, RP11-297L17.6, CEP135, PSMD10P2, SLITRK2, YBX1P10, RNF125, SALL4, RPSAP44, MTND4P35,
NCALD, IZUMO2, DDX25, HAP1, ZNG1E, DACT3, ZNF302, YWHAQP5, YBX1P6, GPM6A, PNPT1, CPS1, SLC6A11, RP11-648O15.1, RP11-366M4.15, SDHAF4, AC002075.4, GPM6B, DNAI7, SCYL3, HNRNPA1P42, ERMN, EFNA5, RP11-126O22.1, RP11-344N17.12,
ZNF971P, C2orf81, MTRNR2L13, CTD-2561J22.1, CTD-2575K13.6, CELP, LLNLF-176F2.1, PIPOX, RP11-430H12.2, SLC25A26, GFAP, ATP6V0CP3, PRXL2C, KCNN1, RP11-34P13.16, FBXO4, RP11-478C6.1, RP11-2I17.1, FAH, FTH1P21, SCLY, RP11-486A14.1, BTN3A2, WDR17, HSH2D,
PLEKHA3, TOGARAM2, KRT1, SINHCAFP3, MCRIP1, BTBD7P1, IQCC, KLHDC1, MAPDA, ZNF26, SLC25A18, C1orf105, SCIN, F2RL3, CTC-281F24.3, APOOL, LCMT2, CLDN11, AMD1P4, KLLN, TMEM11, HEPACAM, AC000367.1, DISP3, SLX1B,
HS3ST1, ZNF547, SLC24A4, AQP6, EIF5AL1, SP110, PDGFA, IGHVII-23-1, RADX, ZUP1, THRB, ZNF665, CACNG8, CLEC1A, FAM184B, BCL11A, PRDM15, TPH1, LILRA5, RP11-113I24.1, BCDIN3D, ATG10, RP11-100N21.1, USP8, RP11-64C12.3,
MIX23, RP11-175B9.2, LIN28A, ZBTB25, ADGRD2, NKX3-1, RP11-291L22.9, SLC4A8, GRM1, RUVBL1, MTND1P10, PRDX2P1, SANBR, TMEM154, ST8SIA1, ZFP30, SLC6A16, GMFB, BTG3, CSTB, KAT7, PHACTR1, TCEA1P2, RAD52, GEMIN6,
UBE2N, AC006509.7, DCD, RTKN2, DEPDC4, STK31, PAM16, DNAJA4, CCDC197, EMX2, MTHFD2P1, RPL23AP15, TKFC, DNMT3A, MARVELD3, MED19, TTC39C, PCDHGA10, CASTOR3P, EEF1A1P14, CFAP251, PDCD4, SLC60A2P1, RPSAP54, RBM22P2,
RP11-93O17.2, FTH1P5, NEUROD2, INGX, GFOD2, CMC2, MRPS11, ZNF688, MORC2, RPL17-C18orf32, RP11-324H7.1, WNK4, DIS3L, DISP2, CALM2P2, FLT3LG, B3GAT2, AFMID, DNAJB5P1, AC019109.1, LPAR4, BUB3P1, GPR85, DPP6, HEMGN,
PRRG3, HNF4A, RILPL1, ANKRD1, RP11-887P2.3, BRCA1, AP003068.18, UBXN2A, PFN1P1, SMARCAL1, BUB1B, POLR2G, SEPTIN7P2, POLR1C, MOGAT3, CTB-50E14.5, AC069542.1, MAFF, MARCHF6, FGF23, PGBD4, ARHGEF26, METTL2A, GRIN3B, ASB16
